# SMAD1 (SMAD family member 1)

Organism: Homo sapiens
Source: ChEA3 tissue library, upper GI
Content: genes co-expressed with the factor in samples of this tissue

Co-expressed genes (300):
ABHD16A, PGAM2, FLVCR2, CELF6, RPS21P4, AC213203.1, RP11-204M4.2, PAIP2, DEFB109D, ZC3H12B, SMIM2, AL365273.1, RFPL1, HSPA6, RP11-697N18.3, TAT, SMIM35, BP-2189O9.2, AC090958.5, RP3-461F17.3, CAPN3, NR2E3, RP11-322E11.6, SIGLEC17P, AC007228.8,
TRDC, MYOM3, MYOT, RNY4P13, ABCB1, PCED1B, EEF1DP2, BP-2171C21.2, DDIT4L, CCPG1, PYY2, NUS1P2, AF001550.9, GS1-259H13.13, RPL23AP51, VPS11, BMS1P21, FGL1, ANTXRLP1, PPP1R2, PDZK1P1, CACNA1S, UGT2B7, ANKRD20A17P, RP11-81A22.5,
PGBD4P3, IFITM4P, OVCA2, AC114737.3, AC144568.4, RP11-157L3.6, RP11-404P21.9, RP11-605P22.1, RP11-303G3.6, AC131097.4, KRTAP5-2, DEFB109B, MT1DP, OOSP1, CTD-2285G11.1, RP11-885B4.2, PPP1R2P1, AP005242.1, RP11-23J9.6, AQP2, CYP4F24P, RP11-84A14.6, RP11-65N13.6, ADAMTS17, RP11-1036E20.7,
RP11-403I13.9, RP11-58C22.1, HHATL, CYP4A26P, SERTM2, TRGV4, TRBV27, GPR79P, RP11-495P10.10, RP11-369J21.13, RBMY2BP, SAA4, RP11-1221G12.2, SIGLEC22P, DPPA2P4, AC007272.3, CLDN34, C3orf85, RP11-15B24.3, ENPP7P4, RP11-141C7.5, CSPG4P5, ACOT6, RP11-69H7.2, TMSB4XP6,
AC098826.5, SFTA3, WHR1B, RP11-403P17.5, AGAP9, OR7E28P, AC003958.1, KRT41P, CH17-478G19.2, RBMY2CP, RBMY2DP, TTN, RP3-511B24.5, OR5BK1P, AC007389.1, IGKJ1, AC096579.13, NBPF5P, ANKRD18CP, TRGV2, AC004381.8, OR8T1P, TRGV1, PARP4P3, NRN1L,
REG3G, MYBPC1, LDC1P, BLID, RP11-193F5.4, IGKJ2, AL450992.6, RP11-231I13.2, TUBA3E, AKR1C8, XXBAC-BPG32J3.20, C5orf67, CTD-2547E10.6, RP11-702H23.2, OR6F1, RP11-645C24.4, RP11-551L14.8, SAA2-SAA4, AC010642.2, TRIOBP, CYP4F25P, RP11-392E22.5, RP11-96A1.4, AGAP13P, OR5BT1P,
RP11-403I13.4, ANTXRL, IMPA1P1, PCBP2P1, RP11-236F9.2, UBE2L2, RP11-848G14.2, TSSK1B, AC010547.9, RP11-690I21.3, OR6E1P, OR52V1P, BMS1P7, RPL23AP1, IGHGP, RNASE3, UMOD, GRIFIN, MED28P7, OR1H1P, TSSK2, SNX18P26, AC018804.6, PRSS51, DRC11L,
NUP210P3, RP11-132M7.2, RP11-274B21.13, MYH7, GCSHP3, FAM91A1, ORM1, ADAM21, FRG2KP, RP11-12A20.11, RP5-1173I20.1, PFN1P10, RP11-402G3.5, RP11-100G15.12, RP11-119F19.4, AF011889.5, IGKJ4, TPBGL, CCM2L, AP002884.2, AC055876.1, MRPS6P2, CYP2G1P, UBE2Q2P11, IGKJ3,
RP11-403F21.4, RPL23AP25, RNASE2, RP11-262H14.11, KIZ, AC027682.1, RP11-73B2.6, RP11-506K19.1, XXBAC-BPG181B23.6, FAM90A12, AC073464.7, TRGV3, UBE2L4, CEACAM20, PKD1L3, RP11-55J15.2, RP11-192N10.2, HCG22, XIRP1, RP3-465N24.5, RP11-756A22.7, CTD-2313N18.7, ANKRD62P1, HPD, RAB40AL,
MT1CP, ZP3RP, RP11-23J9.7, RP1-172N19.1, KRT18P60, FAM238A, NBPF7P, CPO, LILRA3, OR5BA1P, RP11-402G3.3, FAM25BP, OR52H2P, FAM187B2P, RBMY2AP, ZNF705EP, RP11-119J18.1, CATSPERZ, MAGEB17, SIGLEC6, TRGV5, BMS1P3, SPATA20P1, RP13-228J13.10, RNF2P1,
VWFP1, HMGN2P27, RPL29P23, HSD3BP5, SPTLC1P1, RP13-210D15.4, RP11-119D9.4, SLC25A24P1, CALML3, KCNK4, SPDYE18, RP13-210D15.9, KRT37, SLC6A21P, RP11-508N22.9, ST3GAL1P1, ENPP7P3, RP11-613H2.1, CSPG4P13, SYT14P1, RP11-474N8.9, CDRT15, VENTXP6, KRT8P47, IGKV1D-33,
CRP, ACSM5, DUXAP8, GOLGA8M, RNF126P1, TRPV5, CTC-250P20.2, IGHE, UOX, HSFY2, TUBA3D, RP11-343C2.9, RP11-454P7.3, ZNF512, NUDT3, HMGN2P20, AC092835.2, RPSAP65, PRAC2, DPYS, IQANK1, TRIM17, XX-FW81066F1.2, RP11-433C9.3, AC012501.3
